Organism: Bos taurus
Source: Gene Ontology annotations
Aspect: biological process
Evidence codes: IBA biological aspect of ancestor; IEA electronic annotation; ISS sequence or structural similarity

Genes annotated directly (3):
- HCRTR2 (hypocretin receptor 2): involved in, IEA
- NEFL (neurofilament light chain): involved in, ISS
- WDR1 (WD repeat domain 1): involved in, IBA

Further genes annotated to more specific terms (207):
A0A3Q1LIK8, A0A3Q1M0J5, A0A3Q1ME63, A0AAA9S2L4, A0AAF6YUG4, ACKR2, ACKR3, ACKR4, AGTR1, ALKBH1, ALOX5, ANGPT1, ANXA1, APOA1, ARHGEF16, ARPIN, ARRB2, BCAR1, BMP4, C3AR1, C5AR1, C5AR2, CCL1, CCL11, CCL14,
CCL16, CCL17, CCL19, CCL2, CCL20, CCL21, CCL22, CCL24, CCL25, CCL26, CCL27, CCL28, CCL3, CCL4, CCL5, CCL8, CCR1, CCR10, CCR2, CCR3, CCR4, CCR5, CCR6, CCR7, CCR8,
CCR9, CCRL2, CHGA, CMKLR1, CORO1A, CORO1B, CX3CL1, CX3CR1, CXADR, CXCL10, CXCL11, CXCL12, CXCL13, CXCL14, CXCL16, CXCL17, CXCL2, CXCL3, CXCL5, CXCL8, CXCL9, CXCR1, CXCR2, CXCR3, CXCR4,
CXCR5, CXCR6, CYP7B1, DEFB1, DEFB10, DEFB12, DEFB13, DEFB2, DEFB3, DEFB4A, DEFB5, DEFB6, DEFB7, DOCK4, DPEP1, EBD, EDN2, EDNRB, EFNA5, ELMO2, ELMO3, EP300, EPHA7, EPHB1, FER,
FGF10, FGF2, FGF7, FLRT2, FLRT3, FLT1, G3MXI5, GPR15LG, GPR183, GPR25, GRO1, HBEGF, HGF, HMGB1, HMGB2, HOXB9, IL17RC, ITGB2, JAML, KIT, LAP, LEF1, LOC100296670, LOC100297044, LOC112442293,
LOC112443512, LOC112444617, LOC112444619, LOC112448555, LOC132344086, LOC504773, LOC508666, LOC529196, LOC616364, LOC789175, MET, MSMP, NCKAP1L, NPPC, NRG3, NRP1, NRP2, NTN1, O18815, OR10J5, P80343, PDGFA, PDGFRB, PF4, PGF,
PIK3CA, PIKFYVE, PIP5K1A, PLCB2, PLXNA4, PLXNB3, PPBP, PPIA, PPIB, PRKCD, PROK2, PTAFR, PTGDR2, PTN, PTPRJ, PTPRO, RAB13, RAC1, RAC2, RHOA, RNASE2, RTN4RL1, S100A8, S100A9, S1PR1,
SBDS, SCG2, SCRIB, SEMA3A, SEMA3B, SEMA3C, SEMA3E, SEMA3G, SEMA4A, SEMA4B, SEMA4D, SEMA5A, SEMA5B, SEMA6A, SEMA6C, SEMA6D, SLC12A2, SLIT1, SLIT2, SRP54, SYK, TAP, TNFSF11, TREM1, TRPM2,
TRPM4, VEGFA, VEGFB, WNT5A, XCL1, XCL2, XCR1

GO term: locomotion
Self-propelled movement of a cell or organism from one location to another.
Identifier: GO:0040011
Parent terms: is a biological_process
Child terms with annotated genes: directional locomotion (1); swimming (1); taxis (204); multicellular organismal locomotion (1)
